NK and T cell, Skin
Homo sapiens, CellMarker 2.0

Papers: Single cell transcriptomic landscape of diabetic foot ulcers. Nature communications 2022 (PMID 35013299)
Tissue: Skin
Condition: normal

Marker genes (2):
- CCL5 (C-C motif chemokine ligand 5): experiment (PMID 35013299)
- CD3D (CD3 delta subunit of T-cell receptor complex): experiment (PMID 35013299)
